CPEB4 (Homo sapiens): relations recorded in MSigDB transcription factor motif sets

CPEB4 has its expression controlled by AR; ARNT; ATP12A; CDC5L; CEBPA; CRX; CUX1; ELK1; ETS1; FOXA2; FOXF2; FOXI1; FOXJ1; FOXJ2; FOXL1; FOXO4; GABPA; GABPB1; GABPB2; GATA1; GATA4; GTF3A; HNF1A; HOXA4; IRF1.
CPEB4 has its expression controlled by IRF8; LMO2; MAX; MEF2A; MYB; MYC; NF1; NFE2L1; NKX2-1; NR3C1; PAX4; PGR; PITX2; POU1F1; POU2F1; REPIN1; SOX5; SP1; SPI1; STAT4; STAT6; TBP; TFAP2C; VSX1; YY1.